Organism: Saccharomyces cerevisiae S288C
Source: Saccharomyces Genome Database phenotype annotations

Genes whose perturbation gives this phenotype (24):
- ASR1 (ubiquitin-protein ligase ASR1): overexpression, classical genetics, septin collar morphology is defective after G2 phase PMID:25646695
- BNI1 (formin BNI1): null, homozygous diploid, mother-bud necks are wider than wt PMID:10866679
- BUD6 (formin-mediated actin nucleation enhancer): null, homozygous diploid, thicker mother-bud necks, and as a result, larger bud scars PMID:9247651; null, homozygous diploid, mother-bud necks are wider than wt PMID:10866679
- CCW12 (Ccw12p): null, classical genetics, Cells have wider neck at both S/G2 and M phases PMID:34575807
- CCZ1 (Ccz1p): overexpression, classical genetics, wide bud neck PMID:16455487
- CEP3 (Cep3p): null, classical genetics, abnormal chitin distribution and cell wall organization at the mother-bud neck in a high proportion  PMID:11353088
- CYK3 (Cyk3p): null, classical genetics, large, bent, or misshapen bud necks PMID:10959846
- DLD2 (D-lactate dehydrogenase): overexpression, classical genetics, elongated bud necks PMID:15158445
- ECM33 (Ecm33p): null, classical genetics, Altered neck position; reduced region of actin at neck during M phase PMID:34575807
- HOF1 (formin-binding protein HOF1): null, classical genetics, permissive temperature (30°C), bud neck often 2-3 times as wide as wild-type cells PMID:9864366
- HSL1 (protein kinase HSL1): overexpression, classical genetics, wide bud neck PMID:16455487
- IQG1 (Iqg1p): overexpression, classical genetics, wide bud neck PMID:16455487; activation, classical genetics, bud necks are larger than wild-type controls increasing in size from 1.3 to 1.9 micrometers PMID:26085509
- JJJ2 (Jjj2p): overexpression, classical genetics, wide bud neck PMID:16455487
- NAT3 (peptide alpha-N-acetyltransferase complex B subunit NAT3): null, classical genetics, elevated temperature (37°C), abnormally large bud necks PMID:12808144
- PEA2 (Pea2p): null, homozygous diploid, mother-bud necks are wider than wt PMID:10866679
- PHO81 (Pho81p): overexpression, classical genetics, wide bud neck PMID:16455487
- RIM4 (Rim4p): overexpression, classical genetics, wide bud neck PMID:16455487
- RSC3 (Rsc3p): null, classical genetics, abnormal chitin distribution and cell wall organization at the mother-bud neck in a high proportion  PMID:11353088
- SEC3 (GTP-Rho binding exocyst subunit SEC3): conditional, classical genetics, elevated temperature (37°C), frequent formation of thick bud necks PMID:9247645
- SEC4 (Rab family GTPase SEC4): conditional, classical genetics, permissive temperature (25°C), enlarged bud necks PMID:9247645
- SEC9 (Sec9p): conditional, classical genetics, permissive temperature (25°C), enlarged bud necks PMID:9247645
- SPA2 (Spa2p): null, homozygous diploid, mother-bud necks are wider than wt PMID:10866679
- YDL129W (uncharacterized protein): overexpression, classical genetics, wide bud neck PMID:16455487
- YDL186W (uncharacterized protein): overexpression, classical genetics, wide bud neck PMID:16455487

Phenotype: bud neck morphology: abnormal
The size or shape of the bud neck, which is the region where the bud joins the mother cell.
Child terms with annotated genes: bud neck morphology: abnormal (sodium chloride) (1)
